# MP_DECREASED_WHITE_FAT_CELL_SIZE

Organism: Mus musculus
Source: MSigDB 2026.2.Mm, Mammalian Phenotype Ontology

reduction in the size of fat cells with light coloration and few mitochondria

Members (69):
Abhd15, Abhd6, Adcy3, Adgra1, Agpat2, Agtr2, Alkal2, Apmap, Apol6, Arrdc3, Arv1, Asap1, Bmal1, Bscl2, Ccdc3, Ccdc92, Ccny, Cidea, Clstn3, Cmklr2, Cnot3, Creb3, Crtc3, Enpp1, Epg5,
Eprs1, Esrra, Fam13a, Fgf21, Fmo5, Foxa3, Foxo6, Fto, G0s2, Hif1an, Lgals12, Lncenc1, Lnpep, Lyplal1, Maf1, Mfsd2a, Mir22, Mir378a, Mpzl3, Ncoa3, Ncor1, Ncor2, Nos3, Npr3, Nr1h4,
Nr2c2, Or12d17, Pck1, Phf2, Pik3r1, Plaat3, Plin1, Ppa1, Pparg, Rapgef3, Rbl1, Samd4, Sertad2, Sprtn, Sra1, Tgfb1, Trib1, Zbtb22, Zfp516

Exact source: MP:0009133
